GO Biological Process Annotations 2015
Organism: Homo sapiens
Source: Harmonizome

AICDA, APOBEC1, TET1 (regulation of methylation-dependent chromatin silencing; Any process that modulates the rate, frequency, or extent of the repression of transcription by methylation of DNA, leading to the formation of heterochromatin. (Gene Ontology, GO_0090308))
IMP3, RPS9 (positive regulation of translational fidelity; Any process that increases the ability of the translational apparatus to interpret the genetic code. (Gene Ontology, GO_0045903))
IFNL4 (tyrosine phosphorylation of stat2 protein; The process of introducing a phosphate group to a tyrosine residue of a Stat2 protein. (Gene Ontology, GO_0042502))
CD27, NLRP12, TNFSF14, TRIP6 (release of cytoplasmic sequestered nf-kappab; The release of NF-kappaB from specific molecules in the cytoplasm to which it was bound, thereby allowing its translocation into the nucleus. (Gene Ontology, GO_0008588))
HP, SNCA (regulation of hydrogen peroxide catabolic process; Any process that modulates the frequency, rate or extent of hydrogen peroxide catabolic process. (Gene Ontology, GO_2000295))
HFE (cellular response to iron ion starvation; Any process that results in a change in state or activity of a cell (in terms of movement, secretion, enzyme production, gene expression, etc.) as a result of deprivation of iron ions. (Gene Ontology, GO_0010106))
ARL13B, ITGB1, LEF1, LRP6 (formation of radial glial scaffolds; The formation of scaffolds from a radial glial cell. The scaffolds are used as a substrate for the radial migration of cells. (Gene Ontology, GO_0021943))
ATP13A2, GRIN1, LRRK2, PRKN, TH (cellular response to manganese ion; Any process that results in a change in state or activity of a cell (in terms of movement, secretion, enzyme production, gene expression, etc.) as a result of a manganese ion stimulus. (Gene Ontology, GO_0071287))
GATA4, NSD2 (atrial septum secundum morphogenesis; The process in which anatomical structure of an atrial septum secundum is generated and organized. (Gene Ontology, GO_0003290))
ABL1, BICD1 (negative regulation of phospholipase c activity; Any process that stops, prevents or reduces the frequency, rate or extent of phospholipase C activity. (Gene Ontology, GO_1900275))
AQP3, AQP7, SLC2A2, SLC35A2, SLC35B1 (carbohydrate transmembrane transport; The process in which a carbohydrate is transported from one side of a membrane to the other by means of some agent such as a transporter or pore. (Gene Ontology, GO_0034219))
SF1, SF3A1, SF3A2, SF3A3, SLU7 (mrna 3'-splice site recognition; Recognition of the intron 3'-splice site by components of the assembling U2- or U12-type spliceosome. (Gene Ontology, GO_0000389))
ATP7B, CALR, CASQ2, HSP90B1 (sequestering of calcium ion; The process of binding or confining calcium ions such that they are separated from other components of a biological system. (Gene Ontology, GO_0051208))
CDH2, FER, MMP24 (cell-cell adhesion mediated by cadherin; The attachment of one cell to another cell via a cadherin, transmembrane proteins having repeating extracellular calcium ion binding domains. (Gene Ontology, GO_0044331))
ACAA2 (negative regulation of mitochondrial membrane permeability; Any process that decreases the frequency, rate or extent of the passage or uptake of molecules by the mitochondrial membrane. (Gene Ontology, GO_0035795))
SEMG1 (negative regulation of sperm motility; Any process that stops, prevents or reduces the frequency, rate or extent of sperm motility. (Gene Ontology, GO_1901318))
SERPINB13 (negative regulation of keratinocyte apoptotic process; Any process that stops, prevents or reduces the frequency, rate or extent of keratinocyte apoptotic process. (Gene Ontology, GO_1902173))
ANGPT2 (negative regulation of positive chemotaxis; Any process that stops, prevents, or reduces the frequency, rate or extent of the directed movement of a motile cell or organism towards a higher concentration in a concentration gradient of a specific chemical. (Gene Ontology, GO_0050928))
THNSL2 (2-oxobutyrate metabolic process; The chemical reactions and pathways involving 2-oxobutyrate, the anion of the organic acid 2-oxobutyric acid, which contains a ketone group on carbon 2. (Gene Ontology, GO_0046361))
NR1H2, NR1H3, PPARG, PTPN2 (negative regulation of response to interferon-gamma; Any process that decreases the rate, frequency or extent of a response to interferon-gamma. Response to interferon gamma is a change in state or activity of a cell or an organism (in terms of movement, secretion, enzyme production, gene expression, etc.) as a result of an interferon-gamma stimulus. (Gene Ontology, GO_0060331))
ADORA1, SHANK3, SORCS3 (regulation of long term synaptic depression; Any process that modulates the frequency, rate or extent of long term synaptic depression. (Gene Ontology, GO_1900452))
AQP1 (carbon dioxide transmembrane transport; A process in which carbon dioxide (CO2) is transported from one side of a membrane to the other by means of some agent such as a transporter or pore. (Gene Ontology, GO_0035378))
KIF26B, SALL1 (ureteric bud invasion; The process in which the ureteric bud grows along its axis and contributes to the formation of the metanephros. (Gene Ontology, GO_0072092))
ALDH1L1, ALDH1L2 (10-formyltetrahydrofolate metabolic process; The chemical reactions and pathways involving 10-formyltetrahydrofolate, the formylated derivative of tetrahydrofolate. (Gene Ontology, GO_0009256))
CEP120, RAB11A, TACC2, TACC3 (astral microtubule organization; A process that is carried out at the cellular level which results in the assembly, arrangement of constituent parts, or disassembly of astral microtubules, any of the spindle microtubules that radiate in all directions from the spindle poles. (Gene Ontology, GO_0030953))
PCNA, POLA1 (leading strand elongation; The synthesis of DNA from a template strand in the 5' to 3' direction; leading strand elongation is continuous as it proceeds in the same direction as the replication fork. (Gene Ontology, GO_0006272))
ITGA2 (positive regulation of collagen binding; Any process that activates or increases the frequency, rate or extent of collagen binding. (Gene Ontology, GO_0033343))
BLM, MLH1, MRE11, RAD50 (regulation of mitotic recombination; Any process that modulates the frequency, rate or extent of DNA recombination during mitosis. (Gene Ontology, GO_0000019))
CD276, FOXP3, INHA, INHBA, LILRB1 (negative regulation of interferon-gamma biosynthetic process; Any process that stops, prevents, or reduces the frequency, rate or extent of the chemical reactions and pathways resulting in the formation of interferon-gamma. (Gene Ontology, GO_0045077))
MZB1 (regulation of immunoglobulin biosynthetic process; Any process that modulates the frequency, rate, or extent of immunoglobulin biosynthesis. (Gene Ontology, GO_0002640))
